GO term: positive regulation of cardiac muscle cell proliferation
Species: Mus musculus
Database: Gene Ontology annotations
Description: Any process that activates or increases the frequency, rate or extent of cardiac muscle cell proliferation.
Identifier: GO:0060045
Parent terms: is a positive regulation of cell population proliferation; is a positive regulation of cardiac muscle tissue growth; is a regulation of cardiac muscle cell proliferation
Regulates: positively regulates cardiac muscle cell proliferation
Aspect: biological process
Evidence codes: IDA direct assay; IEA electronic annotation; IGI genetic interaction; IMP mutant phenotype; ISO sequence orthology; TAS traceable author statement

Genes annotated directly (26):
- Bmp10 (bone morphogenetic protein 10): involved in, IMP PMID:17336907
- Bmpr1a (bone morphogenetic protein receptor, type 1A): involved in, IMP PMID:18667463
- Ccnb1 (cyclin B1): involved in, ISO; IEA
- Cdk1 (cyclin dependent kinase 1): involved in, ISO; IEA
- Cdk20 (cyclin dependent kinase 20): acts upstream of or within, ISO PMID:18508765
- Erbb4 (erb-b2 receptor tyrosine kinase 4): involved in, IMP PMID:19632177
- Fgf2 (fibroblast growth factor 2): involved in, ISO; IEA
- Fgf9 (fibroblast growth factor 9): acts upstream of or within, IGI with Fgfr1 (positively regulates cardiac muscle cell proliferation) PMID:15621532; IGI with Fgfr2 (positively regulates cardiac muscle cell proliferation) PMID:15621532; IMP (positively regulates cardiac muscle cell proliferation) PMID:15621532 | involved in, TAS PMID:20299672
- Fgfr1 (fibroblast growth factor receptor 1): acts upstream of or within, IGI with Fgf9 (positively regulates cardiac muscle cell proliferation) PMID:15621532; IGI with Fgfr2 (positively regulates cardiac muscle cell proliferation) PMID:15621532 | involved in, ISO; IEA
- Fgfr2 (fibroblast growth factor receptor 2): acts upstream of or within, IGI with Fgf9 (positively regulates cardiac muscle cell proliferation) PMID:15621532; IGI with Fgfr1 (positively regulates cardiac muscle cell proliferation) PMID:15621532
- Gata4 (GATA binding protein 4): acts upstream of or within, IGI with Tbx5 (positively regulates cardiac muscle cell proliferation) PMID:19084512
- Gata6 (GATA binding protein 6): acts upstream of or within, IGI with Tbx5 (positively regulates cardiac muscle cell proliferation) PMID:19084512
- Gli1 (GLI-Kruppel family member GLI1): involved in, IEA; ISO
- Hey2 (hairy/enhancer-of-split related with YRPW motif 2): acts upstream of or within, IMP (positively regulates cardiac muscle cell proliferation) PMID:17332425
- Mapk14 (mitogen-activated protein kinase 14): acts upstream of or within, IGI with Mapk11 PMID:21768366
- Mef2c (myocyte enhancer factor 2C): involved in, IMP PMID:16680724
- Notch1 (notch 1): involved in, IMP PMID:20007915
- Pim1 (Pim1, proto-oncogene, serine/threonine kinase): involved in, IEA; ISO
- Rbpj (recombination signal binding protein for immunoglobulin kappa J region): involved in, IMP PMID:17336907
- Tbx2 (T-box 2): involved in, IMP PMID:15042700
- Tbx20 (T-box 20): involved in, IMP PMID:15901664
- Tbx5 (T-box 5): acts upstream of or within, IGI with Gata6 (positively regulates cardiac muscle cell proliferation) PMID:19084512; IGI with Gata4 (positively regulates cardiac muscle cell proliferation) PMID:19084512
- Tgfbr3 (transforming growth factor, beta receptor III): involved in, IMP PMID:12773577
- Wnt2 (WNT family member 2): acts upstream of or within, IMP (positively regulates cardiac muscle cell proliferation) PMID:20159597
- Yap1 (yes-associated protein 1): involved in, IDA PMID:23918388
- Zfpm2 (zinc finger protein, multitype 2): involved in, IGI with RNAcentral:URS000075EEC2_10090 (happens during embryo stage) PMID:22267003

Genes annotated directly: involved in, ISO (5):
Ccnd2, Mapk1, Ncam1, Nrg1, Tbx1

Shown not to apply (1):
- Cdk20 : acts upstream of or within, ISO PMID:18508765
